Gene set: Bed nucleus of the accessory olfactory tract
Species: Mus musculus
Database: Enrichr library Allen Brain Atlas
Set type: genes expressed above or below the brain average in a brain structure
Resource: http://www.brain-map.org/

Up-regulated or higher (301):
Gucy2f, Aldh1l2, Pbld1, Efna2, Noxa1, Klhl5, Slamf9, Hand1, Cd226, Cops8, Gp1bb, Slc2a5, Fbxw10, Dcdc2a, E2f2, Ccrl2, Klhl10, Slfnl1, Deup1, Tnfaip2, Fbxo8, Mrgprx2, Zfp770, Ccdc59, Aldh3a1,
Ccin, Xiap, Zbtb7c, Ptges3l, Hnf4a, Tmem186, Stat5b, Upp2, Sdc4, Bpifb3, Eif2a, Ears2, Spink1, Cdo1, Gys2, Ehf, Ccl28, Lrit2, Pnlip, Ildr1, Ccdc42, Atg4a, Apoc2, G6pc1, P2rx1,
Tmed1, Zg16, N4bp1, Krtcap2, Robo4, Vil1, Galnt5, Tmem117, Gata3, N4bp2, Septin14, Nuak1, Mfng, Armc7, Cpa6, Pcdh18, Abcb11, SLC22A24, Cxcl13, Lysmd3, Exosc2, Ccnb1, Ccnb3, Adam29, Or6s1,
Afm, Adamts13, Fgf23, Siglec1, Cuzd1, Nr1i3, Myom1, Crybb1, Bcl2l12, Prdx6, Epx, Pkig, Arsi, Tmc4, Fign, Mcm4, Ankmy2, Tmlhe, Cd163, Peli2, Emp3, Sim1, Steap3, Prss45, Hrh4,
Cd200r1, Bambi, Foxl1, Sned1, Adcy6, Loxl1, Gpc6, Tsga10ip, Disc1, Pik3c2a, Haus5, Fndc3b, Pnmt, Il17d, Sox17, Lck, Ucp2, Cer1, Tmem37, G3bp1, Tekt3, Fcgr2b, Tmem128, Cav1, Scp2,
Aldh3b1, Sall1, Gja5, Xpnpep2, Slc44a4, Muc15, Gin1, Btn2a2, C4ORF26, Eif4enif1, Emd, Tmc6, Klk5, Ttc38, Traf3ip2, Agpat2, Cdc14b, Insl5, Gnat2, Glra3, Hspb8, Smc5, Dpm3, Crip1, Sfxn1,
C14ORF93, Slco4c1, C2, Smpd2, Dsg1a, Ifitm3, Kctd19, Amhr2, Rad54l2, Magt1, Klhl36, Sptlc1, Cdh16, C10ORF2, Fam98b, Card11, Sema3c, Zscan10, Abtb1, Rnpepl1, Fhl1, Clec7a, Mro, Vrk2, LOC101929327,
Gba1, Pck1, Kcnq1, Cenpt, Crtap, Mesd, Slc22a12, Slc13a5, Mep1a, Or9q1, Uhrf1, Pnck, Nup43, Btg4, Il36g, Eif4a3, Pip, Ctss, Tmem219, Rhbg, Fcgbp, Abcg2, Aurkb, Nup160, Vwa1,
Cgn, Mustn1, Cdc73, Lypd3, Krt40, Lyl1, Prr15l, Aldh18a1, Serping1, Smpx, Avp, Commd5, Grap2, Scn5a, Plin5, Slc25a32, Zscan21, Hdgf, Pde6h, Il2rg, Lmbr1l, Pde6a, Acot8, ZNF226, Alx3,
Wbp4, Antxr2, Tdrd3, Bnc1, Tram2, Chek1, TTC30A, Nanos1, Aqp7, Tes, Tm4sf4, C6ORF211, Tmprss11a, Vpreb3, Pard6g, Lrba, Rpl21, Slc44a3, Ggt1, Irf7, Slc16a14, Zfp354a, Gnaz, Aebp1, Sft2d2,
Lgals4, Angptl7, Cdh19, Prss21, Marcksl1, Kcnj16, Rnf183, Stc1, Catsper3, Fcgrt, Kcne4, Slc34a2, Ube2t, Sun5, Matn1, Frrs1, Fibin, Dhcr7, Macrod1, C19ORF44, Sema3a, Mogat2, Kprp, Riok1, Erlin1,
Gngt2, Gdf2, Mical2, Trib3, Tacr1, ZNF606, Ccdc122, Ttll3, Iapp, Sgk2, Fli1, Nyx, F8, Snx20, Cd38, Hinfp, Slc18a1, Slc43a1, Slc5a2, Fgr, Fbxl7, Opn1mw, Cmtm7, Ints6, Gins4,
Cbx5

Down-regulated or lower (300):
Stard5, Abcb8, Carmil2, Dhdds, Aard, Cd1d1, Nudt19, Inpp5j, Ckb, Slc2a2, Nrbp1, Tmem184c, Pptc7, Neu1, Tektl1, Zc4h2, Purg, Sik3, Prpsap1, Zfp146, Cdc7, Gzf1, Larp4, Cox4i1, Wdr33,
Phb1, Nfkbib, Rpl30, Aifm3, Gcn1, Reps2, Myh10, Lama3, Zbtb40, Igf1r, Ltc4s, Kcp, Ndor1, Itfg2, Asb13, Nat8l, Coxfa4, Septin7, Ablim1, Marveld3, Zfp91, Suclg1, Cttnbp2nl, C19ORF24, Dhx35,
Tmem74, Pcm1, Teddm1a, Immt, Vps72, Ros1, C17ORF62, Dnm3, Ptgfrn, Pcid2, Cpd, Tsga10, Aktip, Xrra1, Bbx, Vwa5b1, Plekha7, Ube2c, Calr3, Mageb5, Ppp2r2d, Ccdc97, Mfsd12, Or2b11, Zup1,
Ehmt1, Prrc2a, KIAA1751, Bean1, Chat, Ckap5, Fsip2, Frmd5, Ralb, Auh, Zfp687, Fnip2, Qprt, Naf1, Morn1, Ndufc1, ZNF383, Adamtsl2, Ak4, Rnf41, Stk38l, Asb5, Ndufa1, Mlx, Ndufb5,
Mdga2, Zbtb4, Mthfd1, Tsga13, Kcnk7, C11ORF74, Hecw2, Trim36, Ctdp1, Cops6, Crkl, Dbx1, Pfdn5, Ralgapa2, Rnf103, MRGPRX4, Rwdd4a, Pag1, Ppp1r10, Dytn, Fbxo46, Acbd5, Jrkl, Ccndbp1, Fbxl17,
Gpr158, Prr18, Cstf1, Wbp2, Tspan11, Maea, Kat5, Sec24b, Cimap1d, Rhpn1, Msh5, Lrrc52, Odam, Hsp90aa1, Cdca8, Pex13, Xbp1, Ccdc18, Flywch2, Hnrnpul2, Ddit3, C14ORF166, Grem1, Arhgef6, Snph,
Sod1, Lct, Plaa, Slc5a12, Psmd13, Cxcl3, Gga3, Acyp1, Entrep1, Itprid1, Iah1, Senp8, Tada2b, Llgl1, Srd5a3, Tubb2b, ACSM2A, Nup133, Ring1, Pdp2, Mtor, Med18, Strn4, Eif4a2, Rbbp4,
Egfl8, Fam193a, Fes, Crygb, Stip1, Klc1, Phlpp1, Dcdc5, Slc12a4, Mtrex, Fam234a, Arhgef15, Grm6, Tom1l2, Ints12, Rinl, Plcxd2, Ndufaf2, Ralgapa1, Mrpl34, Tbcd, Ccdc116, Psmb2, Cnst, C10ORF71,
Sprr1a, Haus2, Ostn, LOC100132146, Cyth1, Urgcp, Ctla4, Kif7, Tbx3, Sdcbp, Mospd2, Lamtor2, Pnliprp1, Ogdhl, Bltp3a, Smarcd2, Vps41, Yipf1, Cox4i2, Zdhhc9, P2rx4, Fbxo44, Snrnp35, Tnfsf14, Naa50,
Pdcl3, Snw1, Eif2b5, Pkd1, Zfp354b, Trim8, Itgb1bp1, Ano10, Atic, Ruvbl2, Rhog, Rad50, Cops3, Cops5, Mbd2, Pusl1, Zswim5, Lypla1, Akt2, Stx6, Cd207, Hspa8, Hagh, Pak1ip1, Amigo1,
Arpc4, Brd7, Dyrk1b, Drg1, Cct6b, Dus4l, Strap, Gpbp1l1, Pmm1, Unc5b, Nsfl1c, Neb, Ehd3, Polr1d, Ing3, Pmm2, Slc6a8, Nup210, Lnpep, Col15a1, Tcp11l1, Best1, Ankrd44, Fto, Slc20a1,
Uck1, Prkra, C9ORF116, Ugcg, Amn, Pter, Edn1, Zw10, Letm2, Atrx, Sec24a, Antkmt, Snn, Wdtc1, Agrn, Bysl, Gucy1b1, Fbxo27, Mul1, Pank4, Marchf11, Sgo2a, Brsk2, C12ORF65, Ndufa7
